Organism: Homo sapiens
Source: DisGeNET, all sources
Class: Disease or Syndrome

Score below 0.1, mostly text-mined (6):
- CEBPE (CCAAT enhancer binding protein epsilon)
- CRIP1 (cysteine rich protein 1)
- CSRP1 (cysteine and glycine rich protein 1)
- CRIP2 (cysteine rich protein 2)
- CSRP2 (cysteine and glycine rich protein 2)
- TP53 (tumor protein p53)

Disease: Confluent and Reticulate Papillomatosis
UMLS: C0263385
